# Tenocyte, Skeletal muscle

Organism: Mus musculus
Source: CellMarker 2.0
Tissue: Skeletal muscle
Condition: normal

Marker genes (1):
- Mkx (mohawk homeobox): experiment (PMID 33311464)

Cell Ontology: CL:0000388
Papers: Single-nucleus RNA-seq identifies transcriptional heterogeneity in multinucleated skeletal myofibers. Nature communications 2020 (PMID 33311464)
